Organism: Mus musculus
Source: miEAA, GO Annotations indirect mature

microRNAs (4):
mmu-miR-425-5p, mmu-miR-297a-5p, mmu-miR-26a-5p, mmu-miR-124-3p

microRNA set: propionyl-CoA metabolic process (GO:1902858)
